hsa-miR-329-3p
Homo sapiens, DIANA-TarBase v9

Targets supported by HITS-CLIP (326):
GNAO1, CEP120, CELA3A, PHC3, ENSG00000288550, COQ5, CELF1, OGT, MRTFA, GPX1, PLEKHA3, GALNT1, CSRP1, ABCA9, MANBA, CDK12, LRP1, FAM219A, LRBA, AP1S2, CHL1, CHD7, FXR2, ABHD13, NR3C2,
ZFC3H1, RPS6KC1, COL4A2, DDI2, ENSG00000289027, CACNA1D, CSTF2, RABEP1, QNG1, BACE1, SRPX, TRIM2, VPS39, MTMR3, AZIN2, LAMA3, PDPR, SLC6A8, MOB4, VPS18, ALDH1L1, STAM2, PI4KA, HIPK3, MAG,
HSDL1, PDS5B, ZFHX3, BPNT2, GRIA2, LAMB2, TRAPPC9, RREB1, KDM5A, SV2A, CAMTA1, TRIP11, LRRC8D, KLF12, CNOT6L, DCLK1, ATP5MC3, NR3C1, R3HDM1, SPG11, DAPK1, RPE, TLNRD1, PDCD6IP, INF2,
ATP6V1A, TULP4, XPO1, UBR4, ZFR, MAPKAPK2, EDC3, NUP155, ALS2, ALDOA, OPCML, AKAP11, TFG, BCLAF1, ZBED8, PDK2, PCGF5, ALKBH5, PHF2, NETO1, CDIP1, BTBD3, TM9SF3, PTAR1, TANC1,
ARHGEF25, ENSG00000271741, TNRC6B, NCAPD3, RAB3GAP2, FBXO11, MKRN1, PIM2, KCNS1, LRP1B, CCDC88C, KDM3A, ARHGEF4, MSL1, SLC4A1AP, DCAF1, TXNIP, MAPK8IP2, CRELD1, STK10, ZMYM6, BAHCC1, ALG6, EMC4, PTPN3,
UBE2O, SLC7A11, EML6, KCNJ2, SRSF10, ATP6AP1, ZBTB10, GPR158, MET, GALC, GIT1, LOC112694756, PTPRK, ATP6V1C1, RNF157, NPEPPS, ARIH1, MAN2A2, LAMC1, ANLN, SHB, TPT1, TAF15, CDC42, ACSL6,
RBM39, ASXL3, SLC7A8, EIF2AK1, HIPK1, SPOCK2, MACF1, ATP5MC1, PLP1, SEC24C, BNIP2, PCSK2, IMPACT, FBXO10, IGIP, FAHD2A, GRPEL2, ATL2, RBX1, FGD4, CSRNP2, POU2F1, PTPN1, CACNG3, KLHL22,
TMOD2, CAPZB, PDE4D, SMNDC1, TANK, RNF11, TRPM3, CCN2, SLC6A17, ERBB4, DKK3, GIGYF1, REEP5, ZDHHC17, VPS41, USP51, PREX2, ZNF518B, ARHGAP21, FAM13B, GRAMD1A, PNMA8C, SPIRE1, ABTB1, CDH13,
PITPNM3, ENSG00000286001, MEN1, SMOC1, QTMAN, EEF2, PLEKHM3, EMC1, SEZ6L, CPEB4, HSPE1, SPHK1, ZNF281, CDH20, ENSG00000290318, ATXN1, NLK, HSPA1A, DDX3Y, ARL4A, FUT8, CISD3, CD2BP2, RTF1, SLC7A14,
TMEM35A, RRAGB, FNIP1, PSME4, DPY19L4, GPCPD1, EYA4, ZNF367, YIPF4, ZBTB18, NF1, APLP2, IL1RAP, FBXO21, PSMD2, SOSTDC1, ZSWIM8, BICD1, HS6ST2, HERC1, INSR, AKAP8L, EPHA4, CYP51A1, KIF1A,
POLDIP2, KIAA1549L, RNF213, ENSG00000281938, RMND5A, REEP3, CAMK1D, KLHL23, MAP2, H1-1, HEATR3, CDV3, HERC3, HSPE1-MOB4, SNX27, ABCG2, USP7, PTPRT, MYCBP2, CDKL2, TRIM24, VPS4B, NALCN, ERH, KCNQ5,
CD47, DOP1B, WIPF2, NUAK1, BIRC6, ELFN2, SMAP2, C11orf87, ZBTB16, SPATA6, IPO5, VPS13C, PUS7, NAMPT, DNMT1, GPBP1, IRF2BPL, EPHA5, CAMK2G, RIMBP2, BMPR2, EPAS1, HMGA2, NKRF, BRD1,
ENSG00000289694, RBPJ, GBA1, FSTL5, TNXB, SLC35B4, TSC1, CTPS1, VCPIP1, KLHL2, OSTM1, MEF2C, SETD2, ATP1B3, FMN2, PURB, RSPRY1, SDCCAG8, FASN, PGAP1, AHCYL1, NDRG4, CWF19L1, SEH1L, OSBPL8,
HIP1

Targets supported by Luciferase Reporter Assay (1):
- TIAM1 (TIAM Rac1 associated GEF 1)
